ZNF484 (zinc finger protein 484)
Homo sapiens, ChEA3 tissue library, all tissues

Content: genes co-expressed with the factor in samples of this tissue

Co-expressed genes (300):
KCNH7, LCOR, CTD-2553L13.7, RPL23AP63, FKBP4P1, ETNK1, ZNF415, RP11-573M3.3, GCNA, MLLT11, GSTA4, SLC6A15, CPNE4, CDC20P1, TXNDC16, NDST4, CTD-2015H6.2, RIMKLB, UNC79, CXADR, PRH1-PRR4, AC069257.6, GDAP1, AMER2, DLX6,
PCDHA11, ZNF84, PTBP2, RSBN1, BRWD1, ADAMTS3, CERS5, KIFAP3, HSF2, SLC36A4, RP11-175P13.3, NREP, RP11-511H9.3, METTL4, MARCHF6, LRRTM4, AGO3, GET1, INO80D, PCDHA9, RP11-361M10.3, GNG2, CADM1, CNTNAP2, ZNF253,
GRIA3, SUGT1, ZNF714, PIGUP1, NUDT12, ATXN7L3B, SAMTOR, SOX5, MORF4L1, KRT222, ZNF501, YWHAQ, KLHL28, XPR1, JKAMP, RO60, CEP170, ZFP62, ZNF2, ZNF804B, NTRK3, ARRDC3, ZFP1, UBE2FP1, PFN2,
CRMP1, NXPH1, TAS2R43, WDR47, PDS5B, ELOVL6, RP11-673D15.8, TTC33, SSBP2, ZNF451, THSD7A, RP11-428P16.3, ZNF91, TMEM33, DNAJA1, PDE1A, SRGAP2C, CNTNAP3P5, PDZRN4, HIGD1AP16, LYRM1, USP41P, SPHKAP, FBXO3, ZEB2,
PJA1, TMEM168, UBA6, TTC3, GABRA3, RUNX1T1, STMN1, CD200, ITFG1, RP11-631M6.3, FAM117B, EXOC1, AASDHPPT, SAP130, PCNX4, SOX11, APC, RP1-95L4.4, BTF3P12, KLHL7, KANSL1L, GAD2, TUB, SH3GLB1, FBXL2,
CBX5, RTN1, ARID2, TSSK4, PRR4, SLC16A14, TRIM66, CCNT2, NBEA, VEZT, SNX4, AC007559.1, NPAT, KIDINS220, BLCAP, FEZ1, DNM1L, EPHA5, ZNF460, ATF2, N4BP2, JAKMIP2, ZNF569, WSB1, DNAJC25,
THAP5, SLC9A6, MAPK10, ADGRB3, HNRNPDL, ZNF436, SERINC1, JPT1, RP11-33B1.1, RP11-17M15.2, RP11-1070B7.3, EPHA4, PSPHP1, ST18, UBXN2B, RBM41, TMEM256P2, RP13-33H18.1, ATAT1, ZBTB21, CREB1, PXYLP1, NRCAM, NOP56P2, ARL15,
ZNF543, MAP2, ZNF529, ZNF721, ZBED8L, TBL1XR1, RAB1A, CTTNBP2NL, TUBA1A, AC011155.1, ZNF776, FAM13C, DLX5, PDIK1L, EFNA5, RP11-646I6.3, SEMA3A, NOL4, ZNF300, TUBB2B, TUBB2BP1, FNBP1L, MBD5, SCAPER, TTBK2,
ZNF124, RP11-184J23.2, ZFP28, ZNF286B, UBE2V2, LCLAT1, ZNF566, HMG20A, WNK3, PTPN4, RP11-1070A24.1, RUFY3, THAP9, TULP4, PDZD9, VSTM2A, CCSER2, REEP1, ZNG1A, SC5D, PLEKHA1, ENAH, ZNF134, SEC13P1, KBTBD6,
GNAI3, MRPS31P5, UGT2A1, DLX1, PPP1R9A, RP1-138B7.4, SRP9, HACE1, ADD2, ZNF654, WDR48, LNPK, ATF7IP, SARAF, DHFR2, AMN1, TCF4, RP11-15K19.2, PCDHB2, BCL11A, HSPA8P15, PIAS1, TMEM35A, ZNF644, ADAM3B,
PGAP1, TSG101, KMT2E, FXYD6, PROKR2, CSRP2, CTDSPL2, NUDT21, ZNF138, NIPSNAP3A, ERCC6L2, RP11-403B2.10, CLASP2, DRAXIN, SCG3, RC3H2, CTB-50E14.5, PPIL4, ZNF555, RP11-15J10.9, MAP1LC3BP1, FZD3, IQCB2P, BTF3L4, RP11-460E7.8,
TMED7, ADAM18, MRPS21P8, ZC3H11B, GIN1, TET1, AL365202.1, CTPS2, RSPRY1, CEP120, ZNF286A, YWHAQP5, KLHL9, CARF, ING3, GTF2H2C_2, CCP110, LRRTM2, CSRNP3, EFR3B, SOX6, RBBP4, TANK, NUDT11, DPYSL2
